# hyperargininemia pathway

Organism: Homo sapiens
Source: Rat Genome Database Pathway Ontology annotations
Evidence codes: EXP inferred from experiment

A rare autosomal condition resulting from alterations in the urea cycle pathway and due to defects in the arginase enzyme.

Genes annotated directly: EXP from SMPDB (13):
OTC, CPS1, GLUD1, ASL, ASS1, SLC25A15, ARG1, SLC25A12, GPT, GOT2, SLC1A5, GLS2, SLC1A4

Identifier: PW:0002290
Synonyms: deficiency of canavanase pathway; hyperargininemia disease pathway
Parent terms: is a inborn error of urea cycle pathway
